# PHKB

Organism: Homo sapiens
Source: miEAA, miRTarBase mature

microRNAs (8):
- hsa-miR-100-3p
- hsa-miR-6882-3p
- hsa-miR-16-5p
- hsa-miR-1265
- hsa-miR-15a-5p
- hsa-miR-4258
- hsa-miR-4312
- hsa-miR-484
